Organism: Macaca mulatta
Source: Gene Ontology annotations
Aspect: biological process
Evidence codes: IEA electronic annotation

Genes annotated directly (1):
- RHOA (ras homolog family member A): involved in, IEA

Further genes annotated to more specific terms (8):
BATF, IL6, IRF4, MTOR, SLAMF6, SPN, TBX21, TOX

GO term: alpha-beta T cell lineage commitment
The process in which a pro-T cell becomes committed to becoming an alpha-beta T cell.
Identifier: GO:0002363
Synonyms: alpha-beta T lymphocyte lineage commitment; alpha-beta T-cell lineage commitment; alpha-beta T-lymphocyte lineage commitment
Parent terms: is a T cell lineage commitment; part of alpha-beta T cell differentiation
Child terms with annotated genes: NK T cell lineage commitment (1); CD4-positive, alpha-beta T cell lineage commitment (8); CD8-positive, alpha-beta T cell lineage commitment (1)
